# early endosome membrane

Organism: Gallus gallus
Source: Gene Ontology annotations
Aspect: cellular component
Evidence codes: IBA biological aspect of ancestor; IEA electronic annotation; ISS sequence or structural similarity

The lipid bilayer surrounding an early endosome.

Genes annotated directly (10):
- ANXA1 (annexin A1): located in, ISS
- APP (amyloid beta precursor protein): is active in, IEA
- GPR65 (G protein-coupled receptor 65): is active in, IEA | located in, IEA
- PPP1R21 (protein phosphatase 1 regulatory subunit 21): is active in, IEA
- RAB14 (RAB14, member RAS oncogene family): is active in, IEA | located in, IEA; ISS
- RUFY1 (RUN and FYVE domain containing 1): is active in, IEA | located in, IEA
- SLC35D3 (solute carrier family 35 member D3): is active in, IEA
- SORL1 (sortilin related receptor 1): is active in, IEA | located in, IEA; ISS
- WDR91 (WD repeat domain 91): is active in, IBA | located in, IEA; ISS
- ZFYVE28B (zinc finger FYVE-type containing 28B): is active in, IBA

Genes annotated directly: located in, IEA (71):
A0A8V0YC00, ABCB6, APPL1, APPL2, ARL8B, ATP11B, ATP13A3, ATP13A4, ATP7A, ATP9A, CATSPER4, CDC50A, CFTR, CLCN3, CLVS1, CLVS2, CMTM6, DAGLA, EEA1, EGFR, ENTREP1, EPHA8, GGA1, GGA2, GGA3,
HGS, INPP4A, INPP5B, ITCH, KCNH1, LAMP5, LOC419080, MARCHF1, MARCHF3, NAPEPLD, NEU3, OCRL, OSBPL6, PI4K2A, PIKFYVE, PLD3, PLEKHF2, PLPP2, RAC1, RCC2, SLC15A4, SLC1A1, SLC30A10, SLC31A1, SLC5A7,
SLC9A3, SNX1, SNX13, SNX16, SNX19, SNX2, SNX27, STAM, STAM2, STX12, SYNDIG1, TECPR1, TMEM163, TMEM207, TMEM63A, UBXN6, VPS33B, VPS41, VTI1B, WASHC2C, WDR81

Genes annotated directly: is active in, IBA | located in, IEA (12):
DOP1B, LDLRAD4, MARCHF8, PMEPA1, SNX20, SNX21, SNX4, SNX8, TMEM184A, ZFYVE16, ZFYVE28A, ZFYVE9

Genes annotated directly: located in, IEA; ISS (7):
PI4K2B, WASHC1, EPHB1, SH3GL1, NTRK1, EPHA4, MTMR2

Genes annotated directly: located in, ISS; IEA (10):
- ARC (activity regulated cytoskeleton associated protein)
- LITAF (lipopolysaccharide induced TNF factor)
- MAPKAP1 (mitogen-activated protein kinase associated protein 1)
- NSG1 (neuronal vesicle trafficking associated 1)
- PDLIM4 (PDZ and LIM domain 4)
- RAB5B (RAB5B, member RAS oncogene family)
- RAB5C (RAB5C, member RAS oncogene family)
- SH3GL3 (SH3 domain containing GRB2 like 3, endophilin A3)
- TMEM63B (transmembrane protein 63B)
- TOM1 (target of myb1 membrane trafficking protein)

Further genes annotated to more specific terms (2):
- RAB21 (RAB21, member RAS oncogene family)
- SNX5 (sorting nexin 5)

Identifier: GO:0031901
Parent terms: is a endosome membrane; part of early endosome
Child terms with annotated genes: cytoplasmic side of early endosome membrane (3)
